Organism: Mus musculus
Source: miEAA, GO Annotations indirect mature

microRNAs (11):
mmu-miR-15a-5p, mmu-miR-15b-5p, mmu-miR-712-5p, mmu-miR-322-5p, mmu-miR-1907, mmu-miR-497a-5p, mmu-miR-503-5p, mmu-miR-16-5p, mmu-miR-195a-5p, mmu-miR-3059-5p, mmu-miR-124-3p

microRNA set: thorax and anterior abdomen determination (GO:0007356)
